Gene list: Panniculitis
Species: Homo sapiens
Database: Harmonizome dataset DisGeNET Gene-Disease Associations
Link: https://www.disgenet.org/browser/0/1/0/C0030326
Set type: disease
Association: gene-disease associations curated from genetic association studies
Measurement: genetic association by data aggregation from genome-wide association and other genetic association studies

Genes (37):
ADA2 ADAR AGL BRAF CASP10 COL11A2 FAS FASLG HAVCR2 HMGB1 IFIH1 IL1A IL1B IL3RA IL6 KIF11 LCK MAP2K7 OTULIN PARP1 PRKCD PSMB4 PSMB8 PSMB9 RARRES2
RASGRP1 RHOJ RNASEH2A RNASEH2B RNASEH2C SAMHD1 SERPINA1 SFRP5 SMUG1 SUCNR1 TNF TREX1
